# TK

Organism: Homo sapiens
Source: Harmonizome dataset COSMIC Cell Line Gene Mutation Profiles
Set type: cell line
Association: gene-cell line associations by mutation of gene in cell line
Measurement: gene mutation by data aggregation

cell line derived from blood (Klijn et al., Nat. Biotechnol., 2015)

Genes (624):
AARSD1, ABCA1, ABCA13, ABCA2, ABCA4, ABCA5, ABCA8, ABCC10, ABCC6, ABI3BP, ABL1, ABRA, ACACB, ACAN, ACKR3, ACLY, ACTC1, ACTL9, ADAMTS1, ADAMTS15, ADAMTS17, ADAMTS19, ADAMTS6, ADCY7, ADGRB3,
ADGRG1, AFAP1, AFF3, AHCTF1, ALKBH2, ALMS1, ALOXE3, ALS2, AMER3, ANK1, ANKMY2, ANKRD36C, ANKRD42, ANO1, APBA2, APOB, APP, ARC, ARHGAP26, ARHGAP39, ARHGEF17, ARID5A, ARID5B, ARPC5, ARPP21,
ASCC3, ASIC3, ATG2B, ATG4B, ATG9B, ATP11C, ATP1B1, ATP2C1, ATP6V0A1, ATXN7, AVEN, AXIN1, BARHL1, BAZ1A, BCHE, BCL2, BCLAF1, BCO2, BRAT1, BRPF1, CA9, CACNA1G, CACNA1H, CACNA2D3, CAPZA2,
CARD11, CARD14, CASP2, CASP8AP2, CASQ1, CBY1, CC2D1A, CC2D2B, CCDC14, CCDC160, CCDC63, CCDC88A, CCNE2, CCR4, CCS, CCSER1, CD14, CDC20B, CDC37L1, CDC42BPA, CDH8, CDH9, CDKN2A, CDR2, CDSN,
CELF5, CEP131, CEP162, CEP350, CFAP52, CFHR5, CHL1, CHPF, CHRM3, CHSY3, CLDN17, CLEC12A, CLEC18B, CLEC9A, CLSPN, CLXN, CNP, CNPPD1, COBL, COL28A1, COLGALT1, CPSF1, CRLF3, CRP, CRX,
CRYGA, CRYZL1, CSMD1, CSMD3, CTAGE1, CYP24A1, CYP4F11, CYTH2, DAG1, DDX12P, DDX47, DERL3, DHX8, DHX9, DIAPH2, DLGAP1, DNAH14, DNAH8, DNAJC17, DOCK3, DOP1B, DOT1L, DPEP1, DPPA4, DPPA5,
DSCAM, DSG4, DST, DZIP1L, E2F5, ECPAS, EFCAB7, EHD2, EHMT1, EIF4G1, EIF4G3, ELK1, EML6, ENO4, ENPEP, ENTPD6, EP300, EPPK1, ERBB4, ERI1, ETAA1, EXOG, EXPH5, EYA2, FAM13A,
FAM153A, FAM168B, FAM90A1, FAT3, FBN1, FBN3, FBXO11, FBXO15, FBXW9, FCAR, FCGBP, FCGR1A, FCHSD1, FERMT3, FGD5, FLG, FLVCR1, FMO1, FNDC3A, FOXA1, FOXN3, FRAS1, FRMD7, FSD1L, FSTL4,
FSTL5, GABRA6, GBA1, GCC2, GCN1, GCSH, GGA2, GLI2, GLIPR1, GNPTAB, GOLT1B, GPC5, GPR135, GPR18, GRB7, GRK1, GRTP1, GTPBP10, HDAC1, HELZ2, HFM1, HIP1R, HJURP, HLA-C, HMGCR,
HS3ST2, HSD3B1, HSPG2, HTR2A, HTT, HYDIN, IDH3G, IDO2, IGSF3, IHH, IL1R2, INSC, INTS8, ITGAX, ITGB6, ITPKB, JMJD4, KALRN, KANK1, KANK4, KAZN, KBTBD12, KCNG4, KCNK2, KCNN4,
KCTD17, KDM2B, KDM4C, KDM5A, KEAP1, KIF15, KIF16B, KIF17, KIF1B, KIF21B, KIF24, KL, KLC1, KLHDC4, KLHL18, KLHL3, KLK14, KMT2D, KPTN, KRT36, KRT38, KRT39, KRT81, KRTAP1-4, KRTAP10-11,
KRTAP10-4, LAMA5, LAMB2, LAMB4, LAMC3, LBX2, LGR4, LGR5, LHPP, LILRB3, LILRB5, LOC81691, LPO, LRIG1, LRP1, LRP2, LRRC10, LRRC8B, LRRK2, LUC7L, MAF1, MAGI2, MAK, MAN2B2, MAP3K4,
MARF1, MAST2, MBD3L2, MCF2L, MCM9, MCOLN1, MDN1, MED26, MIS18BP1, MLYCD, MMP28, MMUT, MORC3, MORF4L1, MOV10L1, MRPL54, MSH6, MSRB3, MTCL1, MTMR8, MTNR1A, MTO1, MUC16, MUC17, MUC19,
MUC2, MUC4, MYH7B, MYO18B, N4BP2, NAALADL2, NACA, NACAD, NAGPA, NAT10, NBEAL2, NBPF20, NCAPG2, NCOA7, NDST1, NDUFB6, NDUFS1, NEB, NEK10, NEK2, NEK5, NES, NF1, NFIA, NHS,
NIBAN2, NKAIN3, NLN, NLRC5, NLRP13, NLRP3, NOS3, NOSIP, NOTCH2, NR0B1, NRG3, NRN1, NTNG1, NUBPL, NUFIP2, NUMA1, NUP214, NWD2, NXF2B, NXF3, OBI1, OBSCN, OBSL1, ODAD1, ODAD3,
OPLAH, OR10W1, OR2A7, OR2B11, OR2M7, OR4A16, OR4N4, OR52B6, OSMR, OTOF, OTUD6A, OXER1, PAPPA, PBRM1, PBXIP1, PCDH15, PCDH19, PCDHA5, PCDHA7, PCDHB15, PCDHGA11, PCGF2, PCNT, PDCD2L, PDE4D,
PDE6A, PDGFRB, PDLIM5, PDXP, PEAR1, PGAP6, PHOX2B, PIF1, PKN3, PLA2G4A, PLA2R1, PLAA, PLEKHM2, PLIN4, PMP2, PNLDC1, POLE, POM121C, POU4F1, POU5F1B, PPP1R16B, PRB2, PRELP, PRKAR1A, PRKCG,
PRKDC, PROM1, PRPF40B, PRRG1, PRSS2, PSMD12, PSMD7, PSRC1, PTBP1, PTCD1, PTGES3L, PTGES3L-AARSD1, PTPN13, PTPN23, PXDN, PYROXD1, RANBP6, RAP2A, RASGRF2, RB1, RBM12B, RBM15B, RBM20, RBM43, RDX,
RECQL4, RFPL1, RFX7, RGPD4, RIC8A, RICTOR, RILP, RLIM, RNF113A, RNF180, RNF213, RPN1, RPP40, RPS6, RPS6KB2, RRAS, RTTN, RWDD1, SACK1D, SARDH, SATL1, SCAF1, SEC16A, SEPTIN7, SERPINA3,
SERPINA5, SET, SGCG, SH2D4A, SH3RF2, SH3TC2, SHC2, SIGLEC1, SIN3A, SIPA1L2, SLC16A7, SLC19A3, SLC22A4, SLC23A2, SLC25A17, SLC25A42, SLC27A3, SLC28A1, SLC2A5, SLC37A1, SLC38A9, SLC39A14, SLC47A1, SLC4A3, SLC4A5,
SLC5A7, SLC66A1, SLC67A1, SLC6A16, SLC9A6, SLCO2A1, SLITRK2, SMARCAD1, SMARCC1, SMC5, SMTN, SMYD2, SORBS3, SP2, SPAG17, SPATA20, SPEF2, SPICE1, SPINK1, SRRM4, SRRT, SSTR3, SSX7, STARD3, STAT5A,
STK10, SYCP2L, SYNE2, SYT16, SZT2, TACC1, TARBP1, TBC1D1, TBC1D3, TBCK, TDRD12, TDRD9, TELO2, TEPSIN, TFAP2C, TGFB3, THAP4, THBS3, TMEM45B, TMEM63B, TMEM8B, TMOD3, TNN, TNR, TP53,
TPP1, TPTE, TRAP1, TRIM14, TRIM56, TRIM64B, TRIM64C, TRIP10, TRMT2A, TRPC7, TRPM4, TRPS1, TSHZ3, TSKS, TTC39A, TTLL3, TTLL5, TTN, TUBB8, UBE3C, UGT1A7, UNC13A, UNC93B6, URGCP, USHBP1,
UXS1, VAV3, VCAN, VN2R1P, VPS33A, VRK3, WDR11, WDR36, WDR59, WDR6, WDR7, WDR77, WDR93, WFDC9, XKR9, XPO1, XPO4, XRCC5, ZBTB21, ZBTB26, ZBTB9, ZCCHC7, ZCCHC8, ZFAT, ZFHX3,
ZFR2, ZFYVE26, ZHX3, ZMYND8, ZNF107, ZNF208, ZNF234, ZNF273, ZNF274, ZNF285, ZNF292, ZNF396, ZNF428, ZNF439, ZNF454, ZNF462, ZNF519, ZNF583, ZNF587, ZNF628, ZNF69, ZNF71, ZNF99, ZRSR2
